# PMC3348545-NIHMS263168-supplement-3.pdf-210-MTERF MTERF1

Organism: Homo sapiens
Source: Enrichr library Rummagene transcription factors
Set type: gene sets mined from supplementary tables of open-access papers
Resource: https://rummagene.com/

Genes (39):
- AKAP9 (A-kinase anchoring protein 9)
- ANKIB1 (ankyrin repeat and IBR domain containing 1)
- ASB4 (ankyrin repeat and SOCS box containing 4)
- ASNS (asparagine synthetase (glutamine-hydrolyzing))
- BAIAP2L1 (BAR/IMD domain containing adaptor protein 2 like 1)
- BET1 (Bet1 golgi vesicular membrane trafficking protein)
- BHLHA15 (basic helix-loop-helix family member a15)
- BRI3 (brain protein I3)
- CALCR (calcitonin receptor)
- CASD1 (CAS1 domain sialic acid O acetyltransferase 1)
- CDK6 (cyclin dependent kinase 6)
- COL1A2 (collagen type I alpha 2 chain)
- CYP51A1 (cytochrome P450 family 51 subfamily A member 1)
- DLX5 (distal-less homeobox 5)
- DLX6 (distal-less homeobox 6)
- DYNC1I1 (dynein cytoplasmic 1 intermediate chain 1)
- FAM133A (family with sequence similarity 133 member A)
- FAM133B (family with sequence similarity 133 member B)
- GATAD1 (GATA zinc finger domain containing 1)
- GNG11 (G protein subunit gamma 11)
- GNGT1 (G protein subunit gamma transducin 1)
- KRIT1 (KRIT1 ankyrin repeat containing)
- LMTK2 (lemur tail kinase 2)
- NPTX2 (neuronal pentraxin 2)
- PDK4 (pyruvate dehydrogenase kinase 4)
- PEG10 (paternally expressed 10)
- PEX1 (peroxisomal biogenesis factor 1)
- PON1 (paraoxonase 1)
- PON2 (paraoxonase 2)
- PON3 (paraoxonase 3)
- PPP1R9A (protein phosphatase 1 regulatory subunit 9A)
- SAMD9L (sterile alpha motif domain containing 9 like)
- SDHAF3 (succinate dehydrogenase complex assembly factor 3)
- SGCE (sarcoglycan epsilon)
- SLC25A13 (solute carrier family 25 member 13)
- TAC1 (tachykinin precursor 1)
- TFPI2 (tissue factor pathway inhibitor 2)
- TMEM130 (transmembrane protein 130)
- VPS50 (VPS50 subunit of EARP/GARPII complex)

Study: PMC3348545
